Organism: Caenorhabditis elegans
Source: WormEnrichr library Anatomic Associations WormBase 2018
Set type: genes associated with an anatomical structure

Genes (20):
cam-1, cho-1, dgn-1, fmi-1, ida-1, inx-10, inx-7, kvs-4, lin-11, mbr-1, nhr-67, nlp-7, npr-17, pdf-1, srab-12, unc-103, unc-17, unc-30, unc-53, unc-7

Gene set: PVPL(WBbt:0004082)
